# MAN1B1-CDG ORPHA:397941

Organism: Homo sapiens
Source: Enrichr library Orphanet Augmented 2021
Set type: genes associated with a disease
Resource: http://www.orphadata.org/

Genes (101):
- ABCB8 (ATP binding cassette subfamily B member 8)
- ABCF3 (ATP binding cassette subfamily F member 3)
- ADAM15 (ADAM metallopeptidase domain 15)
- ADCK5 (aarF domain containing kinase 5)
- ANAPC2 (anaphase promoting complex subunit 2)
- ARFGAP1 (ARF GTPase activating protein 1)
- ATP13A1 (ATPase 13A1)
- B3GAT3 (beta-1,3-glucuronyltransferase 3)
- B4GALT7 (beta-1,4-galactosyltransferase 7)
- BRAT1 (BRCA1 associated ATM activator 1)
- CHPF2 (chondroitin polymerizing factor 2)
- CLCN7 (Cl-/H+ antiporter 7)
- COG4 (component of oligomeric golgi complex 4)
- COLGALT1 (collagen beta(1-O)galactosyltransferase 1)
- CPSF1 (cleavage and polyadenylation specific factor 1)
- CUL7 (cullin 7)
- E4F1 (E4F transcription factor 1)
- EDC4 (enhancer of mRNA decapping 4)
- EXOC7 (exocyst complex component 7)
- FAAP100 (FA core complex associated protein 100)
- FAM234A (family with sequence similarity 234 member A)
- FASTK (Fas activated serine/threonine kinase)
- FBXL6 (F-box and leucine rich repeat protein 6)
- FPGS (folylpolyglutamate synthase)
- GAA (alpha glucosidase)
- GALNS (galactosamine (N-acetyl)-6-sulfatase)
- GANAB (glucosidase II alpha subunit)
- GLI4 (GLI family zinc finger 4)
- GNB2 (G protein subunit beta 2)
- GPAA1 (glycosylphosphatidylinositol anchor attachment 1)
- HACL2 (2-hydroxyacyl-CoA lyase 2)
- HGS (hepatocyte growth factor-regulated tyrosine kinase substrate)
- IDUA (alpha-L-iduronidase)
- INO80E (INO80 complex subunit E)
- INTS1 (integrator complex subunit 1)
- KLHL17 (kelch like family member 17)
- LEMD2 (LEM domain nuclear envelope protein 2)
- LMF2 (lipase maturation factor 2)
- LRRC45 (leucine rich repeat containing 45)
- LRSAM1 (leucine rich repeat and sterile alpha motif containing 1)
- LZTR1 (leucine zipper like post translational regulator 1)
- MAN1B1 (mannosidase alpha class 1B member 1)
- MAP3K6 (mitogen-activated protein kinase kinase kinase 6)
- MBTPS1 (membrane bound transcription factor peptidase, site 1)
- MOGS (mannosyl-oligosaccharide glucosidase)
- NAGLU (N-acetyl-alpha-glucosaminidase)
- NCLN (nicalin)
- NDOR1 (NADPH dependent diflavin oxidoreductase 1)
- NELFB (negative elongation factor complex member B)
- OS9 (OS9 endoplasmic reticulum lectin)
- PCED1A (PC-esterase domain containing 1A)
- PCNX3 (pecanex 3)
- PIEZO1 (piezo type mechanosensitive ion channel component 1 (Er blood group))
- PIGO (phosphatidylinositol glycan anchor biosynthesis class O)
- PIGQ (phosphatidylinositol glycan anchor biosynthesis class Q)
- PIGT (phosphatidylinositol glycan anchor biosynthesis class T)
- PLEC (plectin)
- PLOD3 (procollagen-lysine,2-oxoglutarate 5-dioxygenase 3)
- PNPLA6 (patatin like domain 6, lysophospholipase)
- POFUT2 (protein O-fucosyltransferase 2)
- POMGNT1 (protein O-linked mannose N-acetylglucosaminyltransferase 1 (beta 1,2-))
- POMT1 (protein O-mannosyltransferase 1)
- PRKCSH (PRKCSH beta subunit of glucosidase II)
- RHOT2 (ras homolog family member T2)
- RPS6KA4 (ribosomal protein S6 kinase A4)
- RTEL1 (regulator of telomere elongation helicase 1)
- RUSF1 (RUS family member 1)
- SCAP (SREBF chaperone)
- SCRIB (scribble planar cell polarity protein)
- SCYL1 (SCY1 like pseudokinase 1)
- SDF4 (stromal cell derived factor 4)
- SEC24C (SEC24 homolog C, COPII component)
- SEC61A1 (SEC61 translocon subunit alpha 1)
- SGSH (N-sulfoglucosamine sulfohydrolase)
- SKIC2 (SKI2 subunit of superkiller complex)
- SLC12A4 (solute carrier family 12 member 4)
- SLC35B2 (solute carrier family 35 member B2)
- SLC38A10 (solute carrier family 38 member 10)
- SLC39A13 (solute carrier family 39 member 13)
- SLC39A7 (solute carrier family 39 member 7)
- SLC4A2 (solute carrier family 4 member 2)
- SLC52A2 (solute carrier family 52 member 2)
- SLC75A1 (solute carrier family 75 member 1)
- SNAPC4 (small nuclear RNA activating complex polypeptide 4)
- SPATA20 (spermatogenesis associated 20)
- SPPL2B (signal peptide peptidase like 2B)
- STK11IP (serine/threonine kinase 11 interacting protein)
- TAOK2 (TAO kinase 2)
- TBC1D9B (TBC1 domain family member 9B)
- TELO2 (telomere maintenance 2)
- THBS3 (thrombospondin 3)
- TMEM184B (transmembrane protein 184B)
- TMEM259 (transmembrane protein 259)
- TP53I13 (tumor protein p53 inducible protein 13)
- TPRA1 (transmembrane protein adipocyte associated 1)
- TRPC4AP (transient receptor potential cation channel subfamily C member 4 associated protein)
- TSPAN17 (tetraspanin 17)
- TSPAN4 (tetraspanin 4)
- WDR24 (WD repeat domain 24)
- WDR6 (WD repeat domain 6)
- ZFTRAF1 (zinc finger TRAF-type and ring finger containing 1)
